Organism: Pseudomonas aeruginosa PAO1
Source: Gene Ontology annotations
Aspect: biological process
Evidence codes: IBA biological aspect of ancestor; IEA electronic annotation

Genes annotated directly (3):
- soxA (sarcosine oxidase subunit alpha): involved in, IEA
- soxB (sarcosine oxidase subunit beta): involved in, IEA
- soxD (sarcosine oxidase subunit delta): involved in, IEA

Genes annotated directly: involved in, IBA (6):
- purU2 (formyltetrahydrofolate deformylase)
- glyA1 (serine hydroxymethyltransferase)
- glyA2 (serine hydroxymethyltransferase)
- purU1 (formyltetrahydrofolate deformylase)
- metH (B12-dependent methionine synthase)
- glyA3 (serine hydroxymethyltransferase)

Further genes annotated to more specific terms (14):
folA, metF, folB, PA5539, folD, trpG, folC, folK, PA5228, PA0583, folE2, folP, folE1, thrH

GO term: tetrahydrofolate metabolic process
The chemical reactions and pathways involving tetrahydrofolate, 5,6,7,8-tetrahydrofolic acid, a folate derivative bearing additional hydrogens on the pterin group.
Identifier: GO:0046653
Synonyms: tetrahydrofolate metabolism
Parent terms: is a folic acid-containing compound metabolic process
Child terms with annotated genes: tetrahydrofolate biosynthetic process (17)
